xenobiotic detoxification by transmembrane export across the plasma membrane
Candidozyma auris, Gene Ontology annotations

A process that reduces or removes the toxicity of a xenobiotic by exporting it outside the cell.

Identifier: GO:1990961
Parent terms: is a xenobiotic export from cell; is a export across plasma membrane; part of detoxification
Aspect: biological process
Evidence codes: IEA electronic annotation; IMP mutant phenotype

Genes annotated directly (2):
- MDR1 (Mdr1p): acts upstream of or within, IMP PMID:36836283
- CDR1 (ATP-binding cassette multidrug transporter): acts upstream of or within, IMP PMID:36836283

Genes annotated directly: acts upstream of or within, IEA (7):
- B9J08_002187
- B9J08_003871
- B9J08_004118
- B9J08_004473
- B9J08_004944
- CDR2
- CDR4
